# GUGUUCA

Organism: Mus musculus
Source: miEAA, miRBase Seed family mature

microRNAs (1):
mmu-miR-124-5p
